Compound: BRD-K45681478
Species: Homo sapiens
Database: Probes & Drugs

Targets (16):
- ALDH1A1 (aldehyde dehydrogenase 1 family member A1): biochemical pActivity 4.65
- CASP3 (caspase 3): biochemical pActivity 5.44
- DNAB: biochemical pActivity 5.03
- FBXO3 (F-box protein 3): biochemical pActivity 6.0
- HTT (huntingtin): biochemical pActivity 4.45
- KMT2A (lysine methyltransferase 2A): biochemical pActivity 4.05
- L3MBTL1 (L3MBTL histone methyl-lysine binding protein 1): biochemical pActivity 4.8
- LMNA (lamin A/C): biochemical pActivity 4.65
- MITF (melanocyte inducing transcription factor): cellular pActivity 5.12
- NSD2 (nuclear receptor binding SET domain protein 2): biochemical pActivity 4.71
- RAD51 (RAD51 recombinase): biochemical pActivity 4.98
- RORC (RAR related orphan receptor C): biochemical pActivity 4.78
- SENP6 (SUMO specific peptidase 6): biochemical pActivity 5.04
- SENP7 (SUMO specific peptidase 7): biochemical pActivity 4.62
- SENP8 (SUMO peptidase family member, NEDD8 specific): biochemical pActivity 5.0
- TGR: biochemical pActivity 4.35
